Organism: Drosophila melanogaster
Source: Gene Ontology annotations
Aspect: biological process
Evidence codes: IMP mutant phenotype

Genes annotated directly (1):
- Srpk79D (Serine-arginine protein kinase at 79D): involved in, IMP PMID:19851455

Further genes annotated to more specific terms (1):
- Spn (Spinophilin)

GO term: regulation of presynaptic active zone assembly
Any process that modulates the frequency, rate or extent of presynaptic active zone assembly.
Identifier: GO:1905518
Synonyms: regulation of pre-synaptic active zone assembly; regulation of pre-synaptic active zone formation; regulation of presynaptic active zone formation
Parent terms: is a regulation of cellular component organization
Regulates: regulates presynaptic active zone assembly
Child terms with annotated genes: negative regulation of presynaptic active zone assembly (2)
